Organism: Mus musculus
Source: Enrichr library miRTarBase 2017
Set type: experimentally supported targets of a microRNA
Resource: http://mirtarbase.mbc.nctu.edu.tw/

Genes (34):
- Adam19 (ADAM metallopeptidase domain 19)
- Arrdc3 (arrestin domain containing 3)
- Hpca (hippocalcin)
- Camk2a (calcium/calmodulin-dependent protein kinase II alpha)
- Ccna2 (cyclin A2)
- Chrna7 (cholinergic receptor, nicotinic, alpha polypeptide 7)
- Cpm (carboxypeptidase M)
- Dnmt1 (DNA methyltransferase 1)
- Epas1 (endothelial PAS domain protein 1)
- Ets1 (Ets proto-oncogene 1, transcription factor)
- Fcgr2b (Fc receptor, IgG, low affinity IIb)
- Gpr157 (G protein-coupled receptor 157)
- Grik3 (glutamate receptor, ionotropic, kainate 3)
- Hemk2 (HemK methyltransferase 2, ETF1 glutamine and histone H4 lysine)
- HLA-E
- Itgb3 (integrin beta 3)
- Kdm6b (KDM1 lysine (K)-specific demethylase 6B)
- Lypd1 (Ly6/Plaur domain containing 1)
- Mrpl51 (mitochondrial ribosomal protein L51)
- Ms4a15 (membrane-spanning 4-domains, subfamily A, member 15)
- Ociad2 (OCIA domain containing 2)
- Mbp (myelin basic protein)
- Psma4 (proteasome subunit alpha 4)
- Pten (phosphatase and tensin homolog)
- Rad51c (RAD51 paralog C)
- Robo1 (roundabout guidance receptor 1)
- Rock1 (Rho-associated coiled-coil containing protein kinase 1)
- Scml4 (Scm polycomb group protein like 4)
- Sltm (SAFB-like, transcription modulator)
- Snx27 (sorting nexin family member 27)
- Stxbp2 (syntaxin binding protein 2)
- Tbc1d24 (TBC1 domain family, member 24)
- Tmem178b (transmembrane protein 178B)
- Wnt1 (WNT family member 1)

Set: mmu-miR-148a-3p
